GO term: cell-cell adhesion involved in mesendodermal cell migration
Species: Danio rerio
Database: Gene Ontology annotations
Description: The attachment of mesendodermal cells to each other that contributes to the establishment of cell polarity that is part of the directed movement of the cells of the mesendoderm.
Identifier: GO:0003370
Parent terms: is a cell-cell adhesion involved in ameboidal cell migration; is a cell-cell adhesion involved in gastrulation; part of establishment of cell polarity involved in mesendodermal cell migration
Aspect: biological process
Evidence codes: IMP mutant phenotype

Genes annotated directly (1):
- cdh1 (cadherin 1, type 1, E-cadherin (epithelial)): acts upstream of or within, IMP PMID:20079641
